Organism: Homo sapiens
Source: Enrichr library Enrichr Submissions TF-Gene Coocurrence
Set type: genes that most often occur with a transcription factor in gene lists submitted by users
Resource: http://amp.pharm.mssm.edu/Enrichr

Genes (299):
MAOB, JUN, ABCB1, PHGDH, LRIG1, JUNB, ADRB2, GSN, PDK2, ERBB3, LOXL2, PSMB8, LITAF, HLF, HOOK2, TINAGL1, NUPR1, CXCL10, CCN2, MAF, ID3, HSPB1, OSER1, TNC, RASD1,
WNT4, GPRC5C, GABARAPL1, ERRFI1, FASN, SOCS3, ZFP36L1, CHEK2, GHR, IL1R1, RCAN2, FN1, LIF, PLEKHB1, SLC4A4, CMBL, KRT8, MAP3K8, CPA4, BHLHE40, FMO4, AHNAK, CD55, PSMA7, ANXA1,
POLR2D, IGFBP3, HHAT, LGALS3, SCIN, PDK4, S100A10, MLF2, AR, MLXIPL, MRTFA, IRF8, DPP4, KIT, SELENOP, PTP4A3, GDF15, TOB1, ZFP36, LINGO4, CBX7, TUFT1, IGFBP5, LPIN1, RGS2,
VEGFA, DDIT4, SERPINE1, CFH, DDR2, C3, CSTB, ITM2C, SOCS2, HECA, USP2, GBP2, SLC39A8, PRG2, CCL5, HOOK1, ENPP5, TRIB1, PPP1R3C, DNPEP, BCL6, SBK1, INSIG1, ZBTB16, ALDOC,
GLUL, ID1, PTGS2, SLC37A4, S100A9, IFIT3, GPX3, FGFR1, TIMP3, ADM, FMO5, MMP9, BCL3, SGK3, PPARGC1A, IRS2, BACH2, AGT, ATF3, TENT5C, NCOA3, PPARA, SPP1, SLC7A2, MME,
MGST1, PPP1R1B, SOAT2, TAP2, SOX9, TGFBI, HPGD, DUSP4, FANCA, HMGCS2, KLF4, TEF, XDH, KLF15, SLC40A1, NFIA, G0S2, TGM2, MYC, GADD45A, DHRS3, CXCL2, ABCA1, RSAD2, PRKCSH,
TNS1, PER3, DGAT2, CEBPA, NR4A1, PLAU, FBXO32, DLC1, MGLL, KRT18, IGFBP4, ELF3, IRF1, PFKFB3, PPARG, DDC, ANPEP, ACACB, STAT1, MFSD2A, CLU, NFIL3, CISH, S100A8, ESR1,
ABAT, HMOX1, GADD45B, SMAD3, STAT3, CA2, F3, CEBPB, SMPD3, NDRG2, PSMB9, EFNA1, KLF9, CGN, NR3C2, DUSP1, SGK1, GSTM1, COBL, NPPC, CELSR1, EPAS1, TSC22D3, FOXO1, GPD1,
ACSL1, BLNK, NAMPT, THBS1, REEP6, MACROD1, CD9, MUC1, FBF1, TNFAIP3, TPPP, TXNIP, CCND1, PTPN22, PER1, ANK1, GATA3, RETREG1, EPHX2, GADD45G, THRSP, COQ8A, TNFSF10, COL1A1, RGS16,
ALDH1A1, IER3, EGR1, SOX4, CD36, CD74, FOSL2, FKBP5, PTGDS, SERPINB8, EPHX1, LCN2, XBP1, CDH1, TGFBR3, PRXL2A, HOPX, PKN1, DUSP5, CDKN1A, FZD9, CD44, PAEP, FADS1, LDHD,
ALPL, SELENBP1, NR1D1, DBP, NGEF, NNMT, CCL2, SMAD7, CTDSP2, EGLN3, PRNP, S100A4, POLR1G, TCEA3, AURKB, FOS, PTGER4, IQGAP2, IL1RN, CXCR4, VDR, SEMA4A, PRDM1, LPL, LFNG,
GRB7, PXDN, ATP1B1, PDPK1, ICAM1, RHOU, NT5E, MAFB, BTG2, PDGFB, LMO7, VSIG2, RHPN2, CEBPD, ID2, NR4A2, RORA, MYH14, ATP8A1, IRF7, PCDHB16, ALDH6A1, NDRG1, EGR2

Gene list: RORC
